TREML1 (Homo sapiens): relations recorded in curated interaction databases

TREML1 interacts with ATP1A3 (BioGRID) [PMID 33961781]; EZR (BioGRID) [PMID 33961781]; PRSS8 (BioGRID) [PMID 33961781]; PTPN11 (BioGRID/HPRD) [PMID 15128762]; PTPN6 (BioGRID/HPRD) [PMID 12393607]; RIGI (BioGRID) [PMID 32513696]; TMBIM6 (IntAct/BioGRID) [PMID 32296183].